# corpus

Organism: Homo sapiens
Source: Harmonizome dataset GeneRIF Biological Term Annotations
Set type: biological term
Association: gene-biological term associations from literature-supported statements describing functions of genes
Measurement: association by literature curation

The Corpus uteri, or body of uterus, is the part of the uterus above the isthmus, comprising about two thirds of the non-pregnant organ. (Experimental Factor Ontology, EFO_0000382)

Genes (102):
- ABCF2 (ATP binding cassette subfamily F member 2)
- ADRB2 (adrenoceptor beta 2)
- AGT (angiotensinogen)
- APOE (apolipoprotein E)
- AQP1 (aquaporin 1 (Colton blood group))
- AREG (amphiregulin)
- ARFGEF2 (ARF guanine nucleotide exchange factor 2)
- ARX (aristaless related homeobox)
- BMP15 (bone morphogenetic protein 15)
- BMP7 (bone morphogenetic protein 7)
- C12orf57 (chromosome 12 open reading frame 57)
- CCK (cholecystokinin)
- CCND1 (cyclin D1)
- CCND3 (cyclin D3)
- CDKN1B (cyclin dependent kinase inhibitor 1B)
- CHIA (chitinase acidic)
- CHST4 (carbohydrate sulfotransferase 4)
- CKB (creatine kinase B)
- CLDN11 (claudin 11)
- COMT (catechol-O-methyltransferase)
- COX20 (cytochrome c oxidase assembly factor COX20)
- CYP11A1 (cytochrome P450 family 11 subfamily A member 1)
- CYP19A1 (cytochrome P450 family 19 subfamily A member 1)
- DAZAP1 (DAZ associated protein 1)
- DAZL (deleted in azoospermia like)
- DCX (doublecortin)
- DDHD2 (DDHD domain containing 2)
- DISC1 (DISC1 scaffold protein)
- DNAL4 (dynein axonemal light chain 4)
- DRD1 (dopamine receptor D1)
- DRD2 (dopamine receptor D2)
- ERBB2 (erb-b2 receptor tyrosine kinase 2)
- EREG (epiregulin)
- FA2H (fatty acid 2-hydroxylase)
- FOXG1 (forkhead box G1)
- FOXL2 (forkhead box L2)
- FSHR (follicle stimulating hormone receptor)
- GAST (gastrin)
- GBA2 (glucosylceramidase beta 2)
- GJA1 (gap junction protein alpha 1)
- GSTM1 (glutathione S-transferase mu 1)
- GSTT1 (glutathione S-transferase theta 1)
- HNF1B (HNF1 homeobox B)
- HNF4A (hepatocyte nuclear factor 4 alpha)
- HNRNPU (heterogeneous nuclear ribonucleoprotein U)
- HPSE (heparanase)
- HS6ST1 (heparan sulfate 6-O-sulfotransferase 1)
- HSD3B2 (hydroxy-delta-5-steroid dehydrogenase, 3 beta- and steroid delta-isomerase 2)
- HTR2A (5-hydroxytryptamine receptor 2A)
- HTT (huntingtin)
- IGF2 (insulin like growth factor 2)
- IL1B (interleukin 1 beta)
- ILK (integrin linked kinase)
- ITGA5 (integrin subunit alpha 5)
- ITGB1 (integrin subunit beta 1)
- KCNE1 (potassium voltage-gated channel subfamily E regulatory subunit 1)
- KIT (KIT proto-oncogene, receptor tyrosine kinase)
- L1CAM (L1 cell adhesion molecule)
- LHCGR (luteinizing hormone/choriogonadotropin receptor)
- LY96 (lymphocyte antigen 96)
- MECP2 (methyl-CpG binding protein 2)
- MMP14 (matrix metallopeptidase 14)
- MSI1 (musashi RNA binding protein 1)
- NEWENTRY
- NFIA (nuclear factor I A)
- NOS1 (nitric oxide synthase 1)
- NR5A2 (nuclear receptor subfamily 5 group A member 2)
- NTF3 (neurotrophin 3)
- OXT (oxytocin/neurophysin I prepropeptide)
- OXTR (oxytocin receptor)
- PAX6 (paired box 6)
- PDE5A (phosphodiesterase 5A)
- PDHA1 (pyruvate dehydrogenase E1 subunit alpha 1)
- PGA3 (pepsinogen A3)
- PGC (progastricsin)
- PRL (prolactin)
- PTGER1 (prostaglandin E receptor 1)
- PTGER2 (prostaglandin E receptor 2)
- PTGER3 (prostaglandin E receptor 3)
- PTPN5 (protein tyrosine phosphatase non-receptor type 5)
- RAC1 (Rac family small GTPase 1)
- RUNX1 (RUNX family transcription factor 1)
- RXFP1 (relaxin family peptide receptor 1)
- S100B (S100 calcium binding protein B)
- S1PR3 (sphingosine-1-phosphate receptor 3)
- SLC12A6 (solute carrier family 12 member 6)
- SLC25A1 (solute carrier family 25 member 1)
- SLC6A3 (solute carrier family 6 member 3)
- SPG11 (SPG11 vesicle trafficking associated, spatacsin)
- SPRY2 (sprouty RTK signaling antagonist 2)
- SSTR2 (somatostatin receptor 2)
- TACR2 (tachykinin receptor 2)
- TAF2 (TATA-box binding protein associated factor 2)
- TBCE (tubulin folding cofactor E)
- TF (transferrin)
- TLR4 (toll like receptor 4)
- TUBA1A (tubulin alpha 1a)
- TUBB2B (tubulin beta 2B class IIb)
- UFD1 (ubiquitin recognition factor in ER associated degradation 1)
- YWHAE (tyrosine 3-monooxygenase/tryptophan 5-monooxygenase activation protein epsilon)
- ZDHHC8 (zDHHC palmitoyltransferase 8)
- ZFYVE26 (zinc finger FYVE-type containing 26)
